GO term: neurexin family protein binding
Species: Canis lupus familiaris
Database: Gene Ontology annotations
Description: Binding to a neurexin, a synaptic cell surface protein related to latrotoxin receptor, laminin and agrin. Neurexins act as cell recognition molecules at nerve terminals.
Identifier: GO:0042043
Parent terms: is a signaling receptor binding
Aspect: molecular function
Evidence codes: IBA biological aspect of ancestor; IEA electronic annotation

Genes annotated directly: enables, IBA; IEA (4):
SYTL4 SYTL3 SYTL1 SYTL2

Genes annotated directly: enables, IEA (8):
CA10, CASK, CLSTN3, NLGN1, NLGN2, NLGN3, NLGN4X, SYTL5
